# fludarabine

Organism: Homo sapiens
Source: Harmonizome dataset GeneRIF Biological Term Annotations
Set type: biological term
Association: gene-biological term associations from literature-supported statements describing functions of genes
Measurement: association by literature curation

Genes (18):
- ADAM29 (ADAM metallopeptidase domain 29)
- CASP3 (caspase 3)
- CD40LG (CD40 ligand)
- CYP2B6 (cytochrome P450 family 2 subfamily B member 6)
- IGH (immunoglobulin heavy locus)
- LPL (lipoprotein lipase)
- MIR21 (microRNA 21)
- MIR222 (microRNA 222)
- MS4A1 (membrane spanning 4-domains A1)
- MYC (MYC proto-oncogene, bHLH transcription factor)
- NOTCH1 (notch receptor 1)
- SLC29A2 (solute carrier family 29 member 2)
- STAT1 (signal transducer and activator of transcription 1)
- SYK (spleen associated tyrosine kinase)
- TERT (telomerase reverse transcriptase)
- TIGAR (TP53 induced glycolysis regulatory phosphatase)
- TP53 (tumor protein p53)
- VEGFA (vascular endothelial growth factor A)
